# positive regulation of renal water transport

Organism: Macaca mulatta
Source: Gene Ontology annotations
Aspect: biological process
Evidence codes: IEA electronic annotation

Any process that activates or increases the frequency, rate or extent of renal water transport.

Genes annotated directly (1):
- INPP5K (inositol polyphosphate-5-phosphatase K): involved in, IEA

Identifier: GO:2001153
Parent terms: is a positive regulation of transport; is a positive regulation of multicellular organismal process; is a regulation of renal water transport
Regulates: positively regulates renal water transport
